# LLC_274, allen brain

Organism: Homo sapiens
Source: Human Reference Atlas ASCT+B tables
Organ: allen brain
References: Siletti, Kimberly et al. 2022. "Transcriptomic diversity of cell types across the adult human brain." bioRxiv. https://doi.org/10.1101/2022.10.12.511898; https://doi.org/10.1101/2022.10.12.511898

Gene markers (3):
FBN2, CTC-806A22.1, NFIA-AS2

Located in: gray matter of forebrain
